Organism: Rattus norvegicus
Source: Gene Ontology annotations
Aspect: biological process
Evidence codes: IBA biological aspect of ancestor; IEA electronic annotation; ISO sequence orthology; ISS sequence or structural similarity

Genes annotated directly (3):
- Eif3a: involved in, ISS; IBA; IEA; ISO
- Eif3d: involved in, IEA; ISO
- Eif5: involved in, IBA

Genes annotated directly: involved in, IEA (13):
- Eif3j
- Eif3m
- Eif3i
- Eif3f
- Eif3e
- Eif3b
- Dcdc2b (doublecortin domain containing 2B)
- Eif3k
- Eif3h
- Eif3g
- Eif3el1
- Eif3l
- Eif3c

GO term: formation of cytoplasmic translation initiation complex
Joining of the large ribosomal subunit with the translation preinitiation complex, with release of IF2/eIF2 and IF3/eIF3 or IF5B/eIF5B. This leaves the functional ribosome at the AUG, with the methionyl/formyl-methionyl-tRNA positioned at the P site.
Identifier: GO:0001732
Synonyms: cytoplasmic translation initiation complex assembly
Parent terms: is a protein-RNA complex assembly; part of cytoplasmic translational initiation
